# leishmaniasis

Organism: Danio rerio
Source: Alliance of Genome Resources disease annotations
Evidence codes: IEA electronic annotation

A parasitic protozoa infectious disease that involves infection caused by protozoan parasite of the genus Leishmania, which is transmitted by the bite of sand fly (subfamily Phlebotominae).

Associated genes (7):
- ccr11.1 (chemokine (C-C motif) receptor 11.1): marker via orthology, IEA based on CCR5 (Hsa)
- ccr2 (C-C motif chemokine receptor 2): marker via orthology, IEA based on CCR5 (Hsa)
- ifng1 (interferon gamma 1): marker via orthology, IEA based on IFNG (Hsa)
- ifng1r (interferon gamma related): marker via orthology, IEA based on IFNG (Hsa)
- il4 (interleukin 4): marker via orthology, IEA based on IL4 (Hsa)
- slc6a4a (solute carrier family 6 member 4a): marker via orthology, IEA based on SLC6A4 (Hsa)
- slc6a4b (solute carrier family 6 member 4b): marker via orthology, IEA based on SLC6A4 (Hsa)

Further genes annotated to more specific terms (36):
cat, ccl35.1, ccl35.2, col1a1a, col1a1b, cxcl8a, cxcl8b.1, cxcl8b.3, foxp3a, foxp3b, hbl1, hbl2, hbl4, hmox1a, hmox1b, il10, il17a/f1, il17a/f3, il2rb, lta, mbl2, mhc2daa, mhc2dga, mmp2, nfe2l2a,
nfe2l2b, si:busm1-194e12.8, si:cabz01093077.1, slc11a2, sod1, tlr2, tlr4ba, tlr9, tnfa, tnfb, zgc:123107

Identifier: DOID:9065
Synonyms: leishmaniases
Parent terms: is a parasitic protozoa infectious disease; is a Euglenozoa Infections; is a Parasitic Skin Diseases
Child terms with annotated genes: cutaneous leishmaniasis (19); visceral leishmaniasis (25)
